Organism: Homo sapiens
Source: Gene Ontology annotations
Aspect: biological process
Evidence codes: ISS sequence or structural similarity

Genes annotated directly (1):
- AQP8 (aquaporin 8): involved in, ISS

GO term: ammonium import across plasma membrane
The directed movement of an ammonium ion from outside of a cell, across the plasma membrane and into the cytosol.
Identifier: GO:0140157
Parent terms: is a ammonium transmembrane transport; is a inorganic cation import across plasma membrane
